decreased susceptibility to diet-induced obesity
Mus musculus, Mouse Genome Informatics, Mammalian Phenotype annotations of single-gene genotypes

less likely to become excessively overweight or to increase fat in the subcutaneous connective tissue as a result of consuming a diet geared to increase body fat

Identifier: MP:0005659
Synonyms: increased resistance to diet-induced obesity
Parent terms: is a increased energy expenditure; is a decreased susceptibility to weight gain

Genes whose perturbation gives this phenotype (154):
- Abcg1: Abcg1<tm1Asch>/Abcg1<tm1Asch> PMID:17194745
- Abhd11: Abhd11<tm1Esco>/Abhd11<tm1Esco> PMID:32579589
- Abhd6: Abhd6<tm1a(EUCOMM)Hmgu>/Abhd6<tm1a(EUCOMM)Hmgu> PMID:26997277
- Acot11: Acot11<tm1Deco>/Acot11<tm1Deco> PMID:22427358
- Adam29: Adam29<em1Otin>/Adam29<em1Otin> PMID:38966569
- Adcy3: Adcy3<Jll>/Adcy3<+> PMID:25329148; Adcy3<Jll>/Adcy3<Jll> PMID:25329148
- Adig: Adig<tm1.1(KOMP)Vlcg>/Adig<tm1.1(KOMP)Vlcg> PMID:33691105
- Adipor2: Adipor2<tm1Dgen>/Adipor2<tm1Dgen> PMID:17327425; Adipor2<tm2Dgen>/Adipor2<tm2Dgen> PMID:17068142
- Aebp1: Aebp1<tm1Hsro>/Aebp1<tm1Hsro> PMID:17299101
- Agtr2: Agtr2<tm1Tin>/Y PMID:15793237
- Ahnak: Ahnak<tm1Ysb>/Ahnak<tm1Ysb> PMID:21094140
- Ahsg: Ahsg<tm1Mbl>/Ahsg<tm1Mbl> PMID:12145157
- Akt1: Akt1<tm1Mbb>/Akt1<tm1Mbb> PMID:22037765; Akt1<tm2.1Mbb>/Akt1<tm2.1Mbb> PMID:22037765
- Akt2: Akt2<tm1.1Mbb>/Akt2<tm1.1Mbb> PMID:19883618
- Alkal2: Alkal2<tm1a(EUCOMM)Hmgu>/Alkal2<tm1a(EUCOMM)Hmgu> PMID:35412887
- Apol6: Apol6<em1Hsul>/Apol6<em1Hsul> PMID:38167864
- Arhgef11: Arhgef11<tm1.1Mak>/Arhgef11<tm1.1Mak> PMID:26512886
- Arid5b: Arid5b<tm1Whit>/Arid5b<tm1Whit> PMID:14651970; Arid5b<tm1Whit>/Arid5b<+> PMID:14651970
- Arv1: Arv1<tm1.2Geno>/Arv1<tm1.2Geno> PMID:29491146
- Bcat2: Bcat2<tm1.2Clyn>/Bcat2<tm1.2Clyn> PMID:17767905
- Bmal1: Bmal1<tm1.2Shbi>/Bmal1<tm1.2Shbi> PMID:21966465
- C1qtnf1: C1qtnf1<tm1Lex>/C1qtnf1<tm1Lex> PMID:27555298
- Cacna1b: Cacna1b<tm1Ksw>/Cacna1b<tm1Ksw> PMID:15870896
- Cacna1g: Cacna1g<tm1Dgen>/Cacna1g<tm1Dgen> PMID:19451696
- Camkk2: Camkk2<tm1.1Arm>/Camkk2<tm1.1Arm> PMID:18460329
- Cav1: Cav1<tm1Mls>/Cav1<tm1Mls> PMID:11739396; Cav1<tm1Mls>/Cav1<tm1Mls> PMID:22326219
- Cbl: Cbl<tm1Ddlb>/Cbl<tm2Wlan> PMID:17130487
- Ccdc92: Ccdc92<tm1a(KOMP)Mbp>/Ccdc92<tm1a(KOMP)Mbp> PMID:36594018
- Cers6: Cers6<tm1.1Arte>/Cers6<tm1.1Arte> PMID:25295788
- Chchd4: Chchd4<Gt(IST11943B12)Tigm>/Chchd4<+> PMID:26178476
- Cidec: Cidec<tm1Maka>/Cidec<tm1Maka> PMID:18654663
- Clstn3: Clstn3<tm1b(EUCOMM)Hmgu>/Clstn3<tm1b(EUCOMM)Hmgu> PMID:32382066
- Cnot3: Cnot3<tm1.1Tya>/Cnot3<+> PMID:21897366
- Cnot6l: Cnot6l<tm1Tya>/Cnot6l<tm1Tya> PMID:30926667
- Cnpy2: Cnpy2<tm1.2Zhli>/Cnpy2<tm1.2Zhli> PMID:28869608
- Cnr1: Cnr1<tm1Ojm>/Cnr1<tm1Ojm> PMID:14770190
- Col1a1 (collagen, type I, alpha 1): Col1a1<tm1(tetO-Lin28a)Gqda>/Col1a1<+> PMID:21962509
- Col5a3: Col5a3<tm1Dgr>/Col5a3<tm1Dgr> PMID:21293061
- Crbn: Crbn<tm1Csp>/Crbn<tm1Csp> PMID:23349485
- Creb3: Creb3<Gt1Mbac>/Creb3<+> PMID:35637262
- Crebbp: Crebbp<Gt(U-San)112Imeg>/Crebbp<+> PMID:11818964
- Crtc3: Crtc3<tm1Mmy>/Crtc3<tm1Mmy> PMID:21164481; Crtc3<tm1Mmy>/Crtc3<+> PMID:21164481
- Cyth3: Cyth3<tm2a(KOMP)Wtsi>/Cyth3<tm2a(KOMP)Wtsi> PMID:30837656
- Dgat1 (diacylglycerol O-acyltransferase 1): Dgat1<tm1Far>/Dgat1<tm1Far> PMID:10802663
- Dusp1: Dusp1<tm1Brv>/Dusp1<tm1Brv> PMID:16814733
- Eprs1: Eprs1<tm1.1Xen>/Eprs1<tm1.1Xen> PMID:28178239
- Esrra: Esrra<tm1Vgi>/Esrra<tm1Vgi> PMID:14585956
- Fabp2: Fabp2<tm1Mto>/Fabp2<tm1Mto> PMID:11023988
- Fabp5: Fabp5<tm1Hota>/Fabp5<tm1Hota> PMID:12540600
- Fbn1: Fbn1<em1Chop>/Fbn1<+> PMID:29106398
- Foxs1: Foxs1<tm1Sven>/Foxs1<tm1Sven> PMID:15964817
- Fto: Fto<tm1Urt>/Fto<tm1Urt> PMID:19234441; Fto<tm1Urt>/Fto<+> PMID:19234441
- G0s2: G0s2<tm1Jgte>/G0s2<tm1Jgte> PMID:25381555
- Galp: Galp<tm1Stei>/Galp<tm1Stei> PMID:18775887
- Gatm: Gatm<tm1.1Isb>/Gatm<tm1.1Isb> PMID:23026748
- Gcgr: Gcgr<tm1Mjch>/Gcgr<tm1Mjch> PMID:25157166
- Gdf3: Gdf3<tm1Zuk>/Gdf3<tm1Zuk> PMID:19008465
- Ghsr: Ghsr<tm1Lowl>/Ghsr<tm1Lowl> PMID:16322794
- Gm16364: Gm16364<tm1Zhaoy>/Gm16364<tm1Zhaoy> PMID:34750570; Gm16364<tm2Zhaoy>/Gm16364<tm2Zhaoy> PMID:34750570
- Gpat3: Gpat3<tm1Reg>/Gpat3<tm1Reg> PMID:24714397
- Gpr21: Gpr21<tm1Dgen>/Gpr21<tm1Dgen> PMID:22155242
- Gpr50: Gpr50<tm1Dgen>/Gpr50<tm1Dgen> PMID:17957037
- Gt(ROSA)26Sor: Gt(ROSA)26Sor<tm1(Gphb5)Lmac>/Gt(ROSA)26Sor<+> PMID:15699348
- Hadh: Hadh<Gt(RRM279)Byg>/Hadh<Gt(RRM279)Byg> PMID:21990309
- Hmga2: Hmga2<tm1Cha>/Hmga2<tm1Cha> PMID:10742101; Hmga2<tm1Cha>/Hmga2<+> PMID:10742101
- Hspa12a: Hspa12a<tm1.1Zdi>/Hspa12a<tm1.1Zdi> PMID:30742088
- Impact: Impact<tm1.1Casb>/Impact<tm1.1Casb> PMID:31166980
- Inpp5k: Inpp5k<tm1Brd>/Inpp5k<+> PMID:18573875
- Inppl1: Inppl1<tm1Glas>/Inppl1<tm1Glas> PMID:15654325
- Irx3: Irx3<tm1Hui>/Irx3<tm1Hui> PMID:24646999
- Itprid2: Itprid2<tm1Sawa>/Itprid2<tm1Sawa> PMID:19156225
- Kcna3: Kcna3<tm1Gvd>/Kcna3<tm1Gvd> PMID:12588802
- Kcnj11: Kcnj11<tm1Sse>/Kcnj11<tm1Sse> PMID:20074528
- Kmt2d: Kmt2d<Gt(RRT024)Byg>/Kmt2d<+> PMID:25346535
- Lclat1: Lclat1<tm1Yugs>/Lclat1<tm1Yugs> PMID:20674860
- Lipe: Lipe<tm1Land>/Lipe<tm1Land> PMID:18335062
- Lncenc1: Lncenc1<em1Smoc>/Lncenc1<em1Smoc> PMID:33059001; Lncenc1<em2Smoc>/Lncenc1<em2Smoc> PMID:33059001
- Lnpep: Lnpep<tm1Ske>/Lnpep<tm1Ske> PMID:25534853
- Lrp3: Lrp3<em1Cya>/Lrp3<em1Cya> PMID:36414669
- Lrp6: Lrp6<Gt(LST067)Byg>/Lrp6<+> PMID:22232553
- Lrrc8c: Lrrc8c<tm1Maim>/Lrrc8c<tm1Maim> PMID:21804215
- Lyplal1 (lysophospholipase-like 1): Lyplal1<em1Espel>/Lyplal1<em1Espel> PMID:36748836
- Maf1: Maf1<tm1.1Lnh>/Maf1<tm1.1Lnh> PMID:25934505
- Mapk13: Mapk13<tm2.1Lex>/Mapk13<tm2.1Lex> PMID:19135240
- Mapk8: Mapk8<tm1Wag>/Mapk8<tm1Wag> PMID:12447443; Mapk8<tm1.1Jcbr>/Mapk8<tm1.1Jcbr> PMID:23349837
- Mark2: Mark2<tm1Hpw>/Mark2<tm1Hpw> PMID:17372192
- Mark3: Mark3<tm1Hpw>/Mark3<tm1Hpw> PMID:20733003
- Mark4: Mark4<Gt(XG191)Byg>/Mark4<Gt(XG191)Byg> PMID:22992738
- Mboat4 (membrane bound O-acyltransferase domain containing 4): Mboat4<tm1Jagu>/Mboat4<tm1Jagu> PMID:19503064
- Mchr1: Mchr1<tm1Dgam>/Mchr1<tm1Dgam> PMID:15130877; Mchr1<tm1Blak>/Mchr1<tm1Blak> PMID:15926931; Mchr1<tm1Yush>/Mchr1<tm1Yush> PMID:12072376; 1 more
- Mfsd2a: Mfsd2a<tm1Dls>/Mfsd2a<tm1Dls> PMID:23209793
- Mir378a: Mir378a<tm1.1Eno>/Mir378a<tm1.1Eno> PMID:22949648
- Mirc54: Mirc54<tm1.1Syu>/Mirc54<tm1.1Syu> PMID:34527673
- Mogat2 (monoacylglycerol O-acyltransferase 2): Mogat2<tm1Far>/Mogat2<tm1Far> PMID:19287392; Mogat2<tm1Far>/Mogat2<+> PMID:19287392
- Mpzl3: Mpzl3<tm1Tacz>/Mpzl3<tm1Tacz> PMID:23715724
- Mtm1: Mtm1<tm1Itl>/Y PMID:22068590
- Ncoa3: Ncoa3<tm1Jxu>/Ncoa3<tm1Jxu> PMID:18957541
- Ncor1: Ncor1<tm1Laz>/Ncor1<tm1Laz> PMID:19037247
- Nmur2: Nmur2<tm1Dgen>/Nmur2<tm1Dgen> PMID:19324999
- Noct (nocturnin): Noct<tm1Bjc>/Noct<tm1Bjc> PMID:17517647
- Npc1l1: Npc1l1<tm1Yaio>/Npc1l1<tm1Yaio> PMID:15671032
- Nr2c2: Nr2c2<tm1Amj>/Nr2c2<tm1Amj> PMID:20864514
- Or12d17 (olfactory receptor family 12 subfamily D member 17): Or12d17<em1Cya>/Or12d17<em1Cya> PMID:35108512
- Or4m1: Or4m1<em1Tshu>/Or4m1<em1Tshu> PMID:31798959
- Pask: Pask<tm1Weng>/Pask<tm1Weng> PMID:17878307
- Pde10a: Pde10a<tm1Smsh>/Pde10a<tm1Smsh> PMID:24101672
- Plaat3: Plaat3<tm1.1Hsul>/Plaat3<tm1.1Hsul> PMID:19136964
- Plin1: Plin1<tm1Chan>/Plin1<tm1Chan> PMID:11101849
- Plin2: Plin2<tm1.1Asg>/Plin2<tm1.1Asg> PMID:23402988
- Pnlip: Pnlip<tm1Dyh>/Pnlip<tm1Dyh> PMID:17604277
- Pnrc2: Pnrc2<tm1Shch>/Pnrc2<tm1Shch> PMID:17971453
- Pparg: Pparg<tm1Tka>/Pparg<+> PMID:10549291
- Ppargc1a: Ppargc1a<tm1Brsp>/Ppargc1a<tm1Brsp> PMID:15454086
- Ppp1r3g: Ppp1r3g<tm1Nju>/Ppp1r3g<tm1Nju> PMID:27815211
- Prcp (prolylcarboxypeptidase (angiotensinase C)): Prcp<Gt(KST302)Byg>/Prcp<Gt(KST302)Byg> PMID:19620781
- Prkab1: Prkab1<tm1Eihl>/Prkab1<tm1Eihl> PMID:19892703
- Prkar2b: Prkar2b<tm1Gsm>/Prkar2b<tm1Gsm> PMID:8757131; Prkar2b<tm1Gsm>/Prkar2b<tm1Gsm> PMID:11679434; Prkar2b<tm3Gsm>/Prkar2b<tm3Gsm> PMID:23569242
- Ptpn1: Ptpn1<tm1Bpk>/Ptpn1<tm1Bpk> PMID:10066179; Ptpn1<tm1Bbk>/Ptpn1<tm1Bbk> PMID:10891488; Ptpn1<tm1Bpk>/Ptpn1<+> PMID:10066179
- Ptpn11: Ptpn11<tm1.1Ics>/Ptpn11<+> PMID:25288766
- Ranbp2: Ranbp2<Gt(pGT0pfs)630Wcs>/Ranbp2<+> PMID:17069463
- Rcan2: Rcan2<tm1Ypt>/Rcan2<tm1Ypt> PMID:21298050
- Rln3 (relaxin 3): Rln3<tm1Lex>/Rln3<tm1Lex> PMID:19416196
- Rmi1: Rmi1<Gt(pUHachi)0283Imeg>/Rmi1<+> PMID:20050919
- Robo4: Robo4<tm1Kzh>/Robo4<tm1Kzh> PMID:30825241
- Rock2: Rock2<tm1Zpj>/Rock2<+> PMID:25910808
- Saa3: Saa3<tm1(KOMP)Vlcg>/Saa3<tm1(KOMP)Vlcg> PMID:25251243
- Samd4 (sterile alpha motif domain containing 4): Samd4<m1Btlr>/Samd4<m1Btlr> PMID:24799716
- Scd1: Scd1<tm1Ntam>/Scd1<tm1Ntam> PMID:18054317
- Sdc3: Sdc3<tm1Rau>/Sdc3<tm1Rau> PMID:15520868; Sdc3<tm1Rau>/Sdc3<+> PMID:15520868
- Sertad2: Sertad2<Gt(OST98734)Lex>/Sertad2<Gt(OST98734)Lex> PMID:23291629
- Sgms2: Sgms2<tm1Kenw>/Sgms2<tm1Kenw> PMID:21669879
- Sik3 (SIK family kinase 3): Sik3<tm1Htake>/Sik3<tm1Htake> PMID:22662228
- Slc13a5: Slc13a5<tm1.2Helf>/Slc13a5<tm1.2Helf> PMID:21803289
- Slc25a24: Slc25a24<tm1Sinos>/Slc25a24<tm1Sinos> PMID:25599384
- Slc25a25: Slc25a25<tm1.1Kz>/Slc25a25<tm1.1Kz> PMID:21296886
- Slc27a5: Slc27a5<tm1Asta>/Slc27a5<tm1Asta> PMID:16618417
- Slurp1: Slurp1<tm1Lex>/Slurp1<tm1Lex> PMID:24499735
- Smim20: Smim20<em1(IMPC)J>/Smim20<+> PMID:38733120
- Snord116: Snord116<tm1.1Uta>/Snord116<+>
- Socs3: Socs3<tm1Jni>/Socs3<+> PMID:15220914
- Sra1: Sra1<tm1a(EUCOMM)Hmgu>/Sra1<tm1a(EUCOMM)Hmgu> PMID:24675075
- Tbc1d1: Tbc1d1<Nobq1-SJL/NBom>/Tbc1d1<Nobq1-SJL/NBom> PMID:18931681; Tbc1d1<Gt(E140H06)Wrst>/Tbc1d1<Gt(E140H06)Wrst> PMID:23892475
- Tchp: Tchp<tm1Inag>/Tchp<tm1Inag> PMID:33691104
- Tmem126b: Tmem126b<em1Cya>/Tmem126b<em1Cya> PMID:30580996
- Tnf: Tnf<tm2Gkl>/Tnf<+> PMID:23977107
- Traj18: Traj18<em1Hwata>/Traj18<em1Hwata> PMID:28986544
- Trim72: Trim72<tm1Rpx>/Trim72<tm1Rpx> PMID:34844991
- Trpc4ap: Trpc4ap<em1Cya>/Trpc4ap<em1Cya> PMID:30765221
- Trpv1 (transient receptor potential cation channel, subfamily V, member 1): Trpv1<tm1Jul>/Trpv1<tm1Jul> PMID:18503767
- Ucp1: Ucp1<tm1Kz>/Ucp1<tm1Kz> PMID:9139827; Ucp1<tm1Kz>/Ucp1<tm1Kz> PMID:12569166
- Vcp: Vcp<em1Kene>/Vcp<+> PMID:35430252
- Xaf1: Xaf1<em1Gaod>/Xaf1<em1Gaod> PMID:37384528
- Zbtb22: Zbtb22<em1Yga>/Zbtb22<em1Yga> PMID:37154299
- Zfp217: Zfp217<em1Sjia>/Zfp217<+> PMID:34065474
